# peptide hormone binding

Organism: Arabidopsis thaliana
Source: Gene Ontology annotations
Aspect: molecular function
Evidence codes: IDA direct assay; IPI physical interaction

Binding to a peptide with hormonal activity in animals.

Genes annotated directly (3):
- AT1G33612 (Leucine-rich repeat (LRR) family protein): enables, IPI with PNP-A PMID:26945740
- XIP1 (Leucine-rich repeat transmembrane protein kinase family protein): enables, IDA PMID:25324386
- AT1G72180 (Leucine-rich receptor-like protein kinase family protein): enables, IDA PMID:25324386

Identifier: GO:0017046
Synonyms: polypeptide hormone binding
Parent terms: is a hormone binding
